Organism: Homo sapiens
Source: Gene Ontology annotations
Aspect: molecular function
Evidence codes: IEA electronic annotation

Genes annotated directly (1):
- ASNS (asparagine synthetase (glutamine-hydrolyzing)): enables, IEA

GO term: aspartate-ammonia ligase activity
Catalysis of the reaction: ATP + L-aspartate + NH4+ = AMP + diphosphate + L-asparagine.
Identifier: GO:0004071
Parent terms: is a ammonia ligase activity
